# multicellular organismal-level water homeostasis

Organism: Arabidopsis thaliana
Source: Gene Ontology annotations
Aspect: biological process
Evidence codes: IBA biological aspect of ancestor; IEA electronic annotation; IMP mutant phenotype

A chemical homeostatic process involved in the maintenance of a steady state level of water within extracellular body fluids, such as blood, xylem or phloem, of a multicellular organism. This is distinct from maintenance of cellular homeostasis, which occurs within a cell.

Genes annotated directly (6):
- OZS1 (C4-dicarboxylate transporter/malic acid transport protein): acts upstream of or within, IMP PMID:18305484
- ABA1 (zeaxanthin epoxidase (ZEP) (ABA1)): involved in, IBA
- FLP (Duplicated homeodomain-like superfamily protein): involved in, IMP PMID:21105921; IEA
- MYB22 (myb domain protein 22): involved in, IEA
- MYB100 (myb domain protein 100): involved in, IEA
- MYB88 (myb domain protein 88): involved in, IMP PMID:21105921; IEA

Identifier: GO:0050891
Synonyms: multicellular organismal water homeostasis
Parent terms: is a regulation of body fluid levels; is a multicellular organismal-level chemical homeostasis
